Organism: Mus musculus
Source: Alliance of Genome Resources curated wild-type expression
Aspect: anatomical structure

Genes expressed here (2):
- Cldn9 (claudin 9): (TS28, immunohistochemistry) PMID:34265170
- Diaph2 (diaphanous related formin 2): (TS28, immunohistochemistry) PMID:36689403

Structure: scala media
Identifier: EMAPA:35751
Parent terms: part of perilymphatic channel
